Organism: Homo sapiens
Source: ChEA3 tissue library, fibroblast
Content: genes co-expressed with the factor in samples of this tissue

Co-expressed genes (300):
RP5-979D14.1, DDB1, AKAP8L, ZNF646, DIDO1, FBXW11, AC114760.1, IRF2BP1, ATF4, TAOK2, SBF1, DYRK1A, STRN4, AC078899.3, FAM171A2, HMGN1P17, FTH1P26, KBTBD11, KDM5C, CHD8, RP11-338L22.3, SMG5, FBXL19, GNRH2, SENP3,
WRNIP1, TCF20, GTPBP1, TRAPPC10, RNF40, RPS12P20, DTX3, EEF2, GTF3C1, LONP1, CRKL, SMCR8, RP11-486B10.4, RLIM, LSM14B, PIP4K2B, BRSK1, PLCG2, AEN, FKBP8, AXIN1, AMBRA1, DNAJC5, NUFIP2, ZNF205,
EIF4H, NRSN1, ZNF316, BRD2, LEMD2, YTHDF1, NEURL4, SPTAN1, PKN1, RP11-553D4.2, CAND1, STK11, SMCHD1, GOLGA2P7, RBM15, KLHL11, KLHDC3, CREBZF, DDX17, MAP3K10, TRIO, CDKN1B, SCRN1, DDX39B, APBB1,
CHD4, FAM53B, ZNF609, CLCN4, IP6K1, FEM1B, BRD1, ZZEF1, MTA2, H2AC19, EIF4B, MED13, NUMA1, FAM168B, BBC3, MATR3, CLPTM1L, H2BC18, TRIM9, MFN2, ATXN7L3, PANK3, HECTD4, HDLBP, CERS6,
HECTD1, RC3H2, RALGAPB, ZNF787, ZFYVE9, CMTR1, RP11-400K9.2, MTOR, BACH1, MCM3AP, RP11-974F13.1, PITPNM1, CDC34, ATXN1L, PGAM4, ZNF638, TAOK1, MTCH1, H2AC11, CRY2, ZFTRAF1, FGF10, AP3D1, SCAMP5, ORMDL3,
SUPT5H, ANKHD1, RANBP2, HERC1, ZNF282, MCL1, GAK, PLCG1, LMTK3, CLTC, DHX30, CENPB, EFNA3, BLTP2, PCLO, SF3B1, AXDND1, ZNF274, ALKBH5, PPP1R9B, EXOC4, PPFIA3, DDX6, POLR1A, NUP98,
MAPK9, NCKAP1, RP11-73B8.2, FOXK1, BIRC6, KIF5C, TMEM132D, MED13L, DDX23, DUSP8, EIF4A2, H2BC11, MAPK8IP3, ZNF48, RLF, UPF1, ICE1, ATP9A, GRK2, SLC23A2, CEP120, BCR, BTAF1, ZNF629, CTDP1,
FXR2, ZNF496, DENND11, WDR82, KIDINS220, ZNF776, STK35, ADD1, CTNNB1, GIGYF2, BAG6, H2BC21, NSD1, CAPN15, ARFGEF2, ASPNAT, TTBK1, UBR4, ARVCF, ARFGAP1, MAZ, ZNF687, DUSP26, FOXK2, CLASP2,
EIF3B, ZNF699, EXOC7, PODXL2, H3C10, ZNF597, MSH6, BAHD1, UBR5, ARHGEF18, UBC, PI4KA, NUTM2D, TASOR2, RPTOR, HIPK1, URB1, DYNC1H1, KRTAP5-2, USP19, ZBTB7B, OGFR, LLGL1, PCGF3, FBXO21,
HNRNPK, GLYR1, DHX9, KIFC2, SCAP, MADD, KDM4B, PEX5, KDM5B, ABHD8, CSPG4P10, ZSWIM8, ASCL5, DDX24, EIF4A1, DUOXA1, NFKBIL1, RBM12B, SLC22A17, AP1G1, BSDC1, AFF4, KIF1B, SPTBN1, RPSAP62,
ZNF324B, PPP1R26, PPP1R37, PPARGC1A, VOPP1, GCN1, FAM168A, CACTIN, XPR1, BTBD1, LRPPRC, ATP6V0A1, TMEM259, ADGRB2, AC002310.11, TMEM250, ZNF304, ZNF317, RRM2B, BCL2L1, USP32, UBE3C, COL5A2, NPLOC4, MTMR3,
ZNF354B, RAB6B, H2BC17, H2BC27P, H2BC9, YBX1, SCRT1, YEATS2, YWHAG, H4C16, RP11-45J1.1, CDK13, VPS18, FAM193B, HIRA, TRAF4, UBQLN1, PSD, CLPB, REXO1, ZDBF2, TBC1D14, LMNB2, WDR74, ITGB7

Transcription factor: ZNF263 (zinc finger protein 263)
